transposable element silencing by piRNA-mediated DNA methylation
Canis lupus familiaris, Gene Ontology annotations

A transposable element silencing mechanism mediated by Piwi-associated RNA (piRNA)-directed DNA methylation. This results in a heterochromatin assembly, a chromatin conformation that is refractory to transcription.

Identifier: GO:0141196
Synonyms: transposable element silencing by piRNA-directed DNA methylation
Parent terms: is a transposable element silencing by heterochromatin formation; is a gene silencing by piRNA-directed DNA methylation
Aspect: biological process
Evidence codes: IBA biological aspect of ancestor; IEA electronic annotation; ISS sequence or structural similarity

Genes annotated directly (2):
- SPOCD1 (SPOC domain containing 1): involved in, IBA
- TDRD5 (tudor domain containing 5): involved in, ISS

Genes annotated directly: involved in, IEA (7):
C19orf84, DNMT3A, DNMT3L, FKBP6, PIWIL2, TDRD1, TDRD9
